Gene list: PMC10164992-Table 3.xlsx-ERBB2 Co mutations-Gene ERBB2
Species: Homo sapiens
Database: Enrichr library Rummagene kinases
Study: PMC10164992
Set type: gene sets mined from supplementary tables of open-access papers
Resource: https://rummagene.com/

Genes (34):
AKT1 APC AXIN1 CBFB CDKN2A CEBPA CHEK2 DDR2 ERBB2 EZH2 FLT4 IKZF1 KMT2C KMT2D MAP2K4 MGA NF1 NRAS NTRK3 PIK3CA PIK3CG PTEN PTPRT RAC1 RB1
RBM10 RNF43 SMAD2 SMAD4 SPEN TERT TET1 TP53 ZFHX3
